Organism: Xenopus tropicalis
Source: Gene Ontology annotations
Aspect: molecular function
Evidence codes: IEA electronic annotation

Genes annotated directly (1):
- il6 (interleukin 6): enables, IEA

GO term: interleukin-6 receptor binding
Binding to an interleukin-6 receptor.
Identifier: GO:0005138
Parent terms: is a cytokine receptor binding; is a growth factor receptor binding
